microRNA set: microvillus membrane (GO:0031528)
Species: Mus musculus
Database: miEAA, GO Annotations indirect mature

microRNAs (67):
mmu-miR-207, mmu-miR-15a-5p, mmu-miR-16-5p, mmu-miR-329-3p, mmu-miR-124-3p, mmu-miR-149-5p, mmu-miR-495-3p, mmu-miR-1894-5p, mmu-miR-677-5p, mmu-miR-136-5p, mmu-miR-19b-3p, mmu-miR-297a-5p, mmu-miR-1187, mmu-miR-9-5p, mmu-miR-1912-3p, mmu-miR-297c-5p, mmu-miR-690, mmu-miR-669m-3p, mmu-miR-466d-5p, mmu-miR-1968-5p, mmu-miR-152-3p, mmu-miR-3085-3p, mmu-miR-466l-5p, mmu-miR-1198-5p, mmu-miR-466k,
mmu-miR-15b-5p, mmu-miR-669f-3p, mmu-miR-434-3p, mmu-miR-214-3p, mmu-miR-680, mmu-miR-669b-5p, mmu-miR-1907, mmu-miR-1190, mmu-miR-1960, mmu-miR-539-3p, mmu-miR-466p-5p, mmu-miR-182-5p, mmu-miR-324-3p, mmu-miR-3064-5p, mmu-miR-297b-5p, mmu-miR-761, mmu-miR-694, mmu-miR-203-5p, mmu-miR-466i-5p, mmu-miR-466e-5p, mmu-miR-322-5p, mmu-miR-511-3p, mmu-miR-541-5p, mmu-miR-133a-3p, mmu-miR-466a-5p,
mmu-miR-381-3p, mmu-miR-686, mmu-miR-195a-5p, mmu-miR-467f, mmu-miR-425-5p, mmu-miR-148a-3p, mmu-miR-30e-5p, mmu-miR-362-3p, mmu-miR-1906, mmu-miR-497a-5p, mmu-miR-1192, mmu-miR-200a-3p, mmu-miR-675-3p, mmu-miR-3473c, mmu-miR-148b-3p, mmu-miR-883a-5p, mmu-miR-185-5p
